# regulation of multicellular organismal development

Organism: Bos taurus
Source: Gene Ontology annotations
Aspect: biological process
Further genes annotated only to more specific terms: 621
Evidence codes: IEA electronic annotation

Any process that modulates the frequency, rate or extent of multicellular organismal development.

Genes annotated directly: involved in, IEA (13):
- ADD1 (adducin 1)
- BMP2 (bone morphogenetic protein 2)
- BMP7 (bone morphogenetic protein 7)
- BMPR2 (bone morphogenetic protein receptor type 2)
- CCN1 (cellular communication network factor 1)
- IL34 (interleukin 34)
- LIF (LIF interleukin 6 family cytokine)
- PIK3CD (phosphatidylinositol-4,5-bisphosphate 3-kinase catalytic subunit delta)
- QKI (QKI, KH domain containing RNA binding)
- RUNX1 (RUNX family transcription factor 1)
- SFRP1 (secreted frizzled related protein 1)
- TNN (tenascin N)
- ZBTB16 (zinc finger and BTB domain containing 16)

Identifier: GO:2000026
Parent terms: is a regulation of developmental process; is a regulation of multicellular organismal process
Regulates: regulates multicellular organism development
Child terms with annotated genes: regulation of epithelial cell differentiation (71); regulation of skeletal muscle tissue regeneration (6); regulation of embryonic development (39); regulation of hair follicle development (6); regulation of nervous system development (153); regulation of heart growth (14); regulation of cartilage development (23); regulation of biomineral tissue development (52); regulation of vasculature development (157); regulation of bone development (1); regulation of lactation (14); regulation of hemopoiesis (170); regulation of epithelial tube formation (6); regulation of female gonad development (4)
